# GOBP_AMYLOID_BETA_METABOLIC_PROCESS

Organism: Mus musculus
Source: MSigDB 2026.2.Mm, GO biological process

amyloid-beta metabolic process

Members (67):
Abca2, Tnf, Ifngr1, Aph1b, Abcc1, Picalm, Reck, Rtn4, Ntrk2, Igf1, Adam10, Rps23rg1, Gdpd5, Apoe, Rtn1, Rtn3, Lrrtm3, Slc2a13, Bin1, Ace, Pin1, Apoa1, Bace1, Lrp4, Mgat3,
Olfm1, Pin1rt1, Sp1, Becn1, Clu, Efna1, Epha4, Mme, Cd36, Spon1, Dyrk1a, Rock2, Trem2, Gsap, Rela, Prnp, Ldlr, Bace2, Chrna7, Csnk1e, Tmed10, Aph1a, Rtn2, Abcg1, Lrp1,
Ide, Psenen, Ifng, Psen2, Rock1, Ncstn, Gga3, Sorl1, Psen1, Gsk3a, Hap1, Abca7, Unc13a, Aph1c, App, Apeh, Casp3

Exact source: GO:0050435
